microRNA set: positive regulation of phospholipid scramblase activity (GO:1900163)
Species: Homo sapiens
Database: miEAA, GO Annotations indirect mature

microRNAs (32):
- hsa-miR-1277-5p
- hsa-miR-129-5p
- hsa-miR-1305
- hsa-miR-15a-5p
- hsa-miR-15b-5p
- hsa-miR-16-5p
- hsa-miR-181a-5p
- hsa-miR-181b-5p
- hsa-miR-181c-5p
- hsa-miR-181d-5p
- hsa-miR-190a-3p
- hsa-miR-195-5p
- hsa-miR-26a-1-3p
- hsa-miR-26a-5p
- hsa-miR-26b-5p
- hsa-miR-369-3p
- hsa-miR-374a-5p
- hsa-miR-374b-5p
- hsa-miR-3924
- hsa-miR-410-3p
- hsa-miR-4268
- hsa-miR-4448
- hsa-miR-4796-5p
- hsa-miR-484
- hsa-miR-486-3p
- hsa-miR-5011-5p
- hsa-miR-5692b
- hsa-miR-5692c
- hsa-miR-615-3p
- hsa-miR-654-3p
- hsa-miR-6772-3p
- hsa-miR-6856-3p
